# GOBP_HYDROGEN_PEROXIDE_CATABOLIC_PROCESS

Organism: Homo sapiens
Source: MSigDB 2026.2.Hs, GO biological process

hydrogen peroxide catabolic process

Members (19):
- APOA4 (apolipoprotein A4)
- CAT (catalase)
- GPX1 (glutathione peroxidase 1)
- GPX3 (glutathione peroxidase 3)
- HBA1 (hemoglobin subunit alpha 1)
- HBA2 (hemoglobin subunit alpha 2)
- HBB (hemoglobin subunit beta)
- HP (haptoglobin)
- MPO (myeloperoxidase)
- MT3 (metallothionein 3)
- PRDX1 (peroxiredoxin 1)
- PRDX2 (peroxiredoxin 2)
- PRDX3 (peroxiredoxin 3)
- PRDX4 (peroxiredoxin 4)
- PRDX5 (peroxiredoxin 5)
- PRDX6 (peroxiredoxin 6)
- PXDN (peroxidasin)
- PXDNL (peroxidasin like)
- SNCA (synuclein alpha)

Exact source: GO:0042744
